# Thick Skin (MP:0001200)

Organism: Mus musculus
Source: Enrichr library KOMP2 Mouse Phenotypes 2022
Set type: genes associated with a phenotype
Resource: https://www.mousephenotype.org/

Genes (20):
- Mtmr11 (myotubularin related protein 11)
- Lypd6 (LY6/PLAUR domain containing 6)
- Chrna2 (cholinergic receptor nicotinic alpha 2 subunit)
- Ppfibp2 (PTPRF interacting protein, binding protein 2 (liprin beta 2))
- Krtap17-1 (keratin associated protein 17-1)
- Inpp5j (inositol polyphosphate 5-phosphatase J)
- Ptp4a2 (protein tyrosine phosphatase 4a2)
- Kcna5 (potassium voltage-gated channel, shaker-related subfamily, member 5)
- Lgi3 (leucine-rich repeat LGI family, member 3)
- Pdik1l (PDLIM1 interacting kinase 1 like)
- Pdcd6ip (programmed cell death 6 interacting protein)
- Krt86 (keratin 86)
- Sstr2 (somatostatin receptor 2)
- Sepsecs (Sep (O-phosphoserine) tRNA:Sec (selenocysteine) tRNA synthase)
- Nhsl2 (NHS like 2)
- Chsy3 (chondroitin sulfate synthase 3)
- Polr1b (polymerase (RNA) I polypeptide B)
- Hmbox1 (homeobox containing 1)
- Tspan32 (tetraspanin 32)
- Cpvl (carboxypeptidase, vitellogenic-like)
